microRNA set: myotube cell development (GO:0014904)
Species: Mus musculus
Database: miEAA, GO Annotations indirect mature

microRNAs (53):
- mmu-let-7b-5p
- mmu-miR-105
- mmu-miR-133a-3p
- mmu-miR-136-5p
- mmu-miR-15a-5p
- mmu-miR-17-5p
- mmu-miR-182-5p
- mmu-miR-18a-5p
- mmu-miR-1a-3p
- mmu-miR-210-3p
- mmu-miR-291a-3p
- mmu-miR-294-3p
- mmu-miR-295-3p
- mmu-miR-29a-3p
- mmu-miR-29b-3p
- mmu-miR-301b-3p
- mmu-miR-302a-3p
- mmu-miR-302b-3p
- mmu-miR-302d-3p
- mmu-miR-3065-5p
- mmu-miR-3090-5p
- mmu-miR-30a-5p
- mmu-miR-30b-5p
- mmu-miR-30c-5p
- mmu-miR-30d-5p
- mmu-miR-30e-5p
- mmu-miR-31-5p
- mmu-miR-329-3p
- mmu-miR-340-5p
- mmu-miR-346-3p
- mmu-miR-362-3p
- mmu-miR-362-5p
- mmu-miR-384-5p
- mmu-miR-466d-5p
- mmu-miR-466f
- mmu-miR-466f-3p
- mmu-miR-466h-5p
- mmu-miR-466i-3p
- mmu-miR-466i-5p
- mmu-miR-466j
- mmu-miR-466k
- mmu-miR-466l-5p
- mmu-miR-466m-3p
- mmu-miR-466m-5p
- mmu-miR-466n-5p
- mmu-miR-466o-3p
- mmu-miR-466q
- mmu-miR-467f
- mmu-miR-494-3p
- mmu-miR-541-5p
- mmu-miR-669f-3p
- mmu-miR-669m-5p
- mmu-miR-706
